Set: Syndactyly type 8 ORPHA:2498
Species: Homo sapiens
Database: Enrichr library Orphanet Augmented 2021
Set type: genes associated with a disease
Resource: http://www.orphadata.org/

Genes (101):
- CIDEA (cell death inducing DFFA like effector a)
- BCL6B (BCL6B transcription repressor)
- CDX4 (caudal type homeobox 4)
- NMRK2 (nicotinamide riboside kinase 2)
- CDH5 (cadherin 5)
- TCEAL7 (transcription elongation factor A like 7)
- CRYGFP (crystallin gamma F, pseudogene)
- GPAA1P2 (glycosylphosphatidylinositol anchor attachment 1 pseudogene 2)
- ARHGEF15 (Rho guanine nucleotide exchange factor 15)
- PABPC5 (poly(A) binding protein cytoplasmic 5)
- TCF15 (transcription factor 15)
- CCN2 (cellular communication network factor 2)
- MAGEL2 (MAGE family member L2)
- LDLRAD2 (low density lipoprotein receptor class A domain containing 2)
- HTRA3 (HtrA serine peptidase 3)
- RALA (RAS like proto-oncogene A)
- FGD5 (FYVE, RhoGEF and PH domain containing 5)
- PAICSP7 (phosphoribosylaminoimidazole carboxylase, phosphoribosylaminoimidazole succinocarboxamide synthetase pseudogene 7)
- DCAF12L1 (DDB1 and CUL4 associated factor 12 like 1)
- ESM1 (endothelial cell specific molecule 1)
- STK32B (serine/threonine kinase 32B)
- CRYGB (crystallin gamma B)
- UCMA (upper zone of growth plate and cartilage matrix associated)
- NANOGP8 (Nanog homeobox retrogene P8)
- MEI4 (meiotic double-stranded break formation protein 4)
- DPPA2 (developmental pluripotency associated 2)
- OR52A1 (olfactory receptor family 52 subfamily A member 1)
- NPR1 (natriuretic peptide receptor 1)
- TMEM35A (transmembrane protein 35A)
- CAPN11 (calpain 11)
- FOXC2 (forkhead box C2)
- FGFR1 (fibroblast growth factor receptor 1)
- SHISA3 (shisa family member 3)
- CXCL12 (C-X-C motif chemokine ligand 12)
- PTGIS (prostaglandin I2 synthase)
- FAM124B (family with sequence similarity 124 member B)
- FAM162B (family with sequence similarity 162 member B)
- CLEC4GP1 (C-type lectin domain family 4 member G pseudogene 1)
- FGF4 (fibroblast growth factor 4)
- DYNLT5 (dynein light chain Tctex-type family member 5)
- ZNF521 (zinc finger protein 521)
- ADAMTS7 (ADAM metallopeptidase with thrombospondin type 1 motif 7)
- STEAP1B (STEAP family member 1B)
- LDB2 (LIM domain binding 2)
- GJA4 (gap junction protein alpha 4)
- ZNF423 (zinc finger protein 423)
- TCF7L1 (transcription factor 7 like 1)
- TNMD (tenomodulin)
- DOK5 (docking protein 5)
- SLC66A1LP (solute carrier family 66 member 1 like, pseudogene)
- CYTL1 (cytokine like 1)
- KDR (kinase insert domain receptor)
- OR7E12P (olfactory receptor family 7 subfamily E member 12 pseudogene)
- ADAMTS18 (ADAM metallopeptidase with thrombospondin type 1 motif 18)
- ACTC1 (actin alpha cardiac muscle 1)
- FGF16 (fibroblast growth factor 16)
- NOX4 (NADPH oxidase 4)
- CD34 (CD34 molecule)
- CRYGEP (crystallin gamma E, pseudogene)
- C1QTNF5 (C1q and TNF related 5)
- ADGRL4 (adhesion G protein-coupled receptor L4)
- EVC2 (EvC ciliary complex subunit 2)
- CASP12 (caspase 12 (gene/pseudogene))
- MOS (MOS proto-oncogene, serine/threonine kinase)
- MEDAG (mesenteric estrogen dependent adipogenesis)
- CYYR1 (cysteine and tyrosine rich 1)
- CLEC14A (C-type lectin domain containing 14A)
- LY6L (lymphocyte antigen 6 family member L)
- LEFTY2 (left-right determination factor 2)
- TDRD10 (tudor domain containing 10)
- GJA1 (gap junction protein alpha 1)
- SRPX (sushi repeat containing protein X-linked)
- HES3 (hes family bHLH transcription factor 3)
- ECSCR (endothelial cell surface expressed chemotaxis and apoptosis regulator)
- ARMCX1 (armadillo repeat containing X-linked 1)
- SUPT20HL2 (SUPT20H like 2)
- RUNX1T1 (RUNX1 partner transcriptional co-repressor 1)
- SPARC (secreted protein acidic and cysteine rich)
- TEK (TEK receptor tyrosine kinase)
- HTR1B (5-hydroxytryptamine receptor 1B)
- MYCN (MYCN proto-oncogene, bHLH transcription factor)
- GET1P1 (GET1 pseudogene 1)
- AC108938
- DPPA5 (developmental pluripotency associated 5)
- GDF6 (growth differentiation factor 6)
- SOX17 (SRY-box transcription factor 17)
- CNMD (chondromodulin)
- GDF3 (growth differentiation factor 3)
- CYP2AC1P (cytochrome P450 family 2 subfamily AC member 1, pseudogene)
- PRICKLE1 (prickle planar cell polarity protein 1)
- ZSCAN10 (zinc finger and SCAN domain containing 10)
- CER1 (cerberus 1, DAN family BMP antagonist)
- MFAP2 (microfibril associated protein 2)
- MMP2 (matrix metallopeptidase 2)
- GPAA1P1 (glycosylphosphatidylinositol anchor attachment 1 pseudogene 1)
- MYCT1 (MYC target 1)
- MYOZ3 (myozenin 3)
- RAMP2 (receptor activity modifying protein 2)
- FAM74A3 (family with sequence similarity 74 member A3)
- ERG (ETS transcription factor ERG)
- TIE1 (tyrosine kinase with immunoglobulin like and EGF like domains 1)
